E2F5 (E2F transcription factor 5)
Homo sapiens, GTRD 20.06

Method: at least one ChIP-seq meta-cluster of the factor in the promoter, -1000 to +100 bp from the transcription start site

Bound genes (1390):
AAMP ABCA5 ABRAXAS2 AC005523.1 AC006238.1 AC008686.1 AC009139.1 AC010205.1 AC012485.1 AC012506.2 AC016027.1 AC025048.1 AC026401.2 AC026803.2 AC068205.2 AC068473.5 AC083880.1 AC084781.2 AC090844.2 AC093249.2 AC093503.1 AC099811.5 AC100830.2 AC103952.1 AC120024.1
AC123912.2 AC135012.2 ACAD8 ACAD9 ACBD5 ACOX2 ACP2 ACRBP ACSF3 ACSL6 ACSM4 ACTG1 ACTL6B ACTN4 ACTR1A ACVR1B ADAM9 ADCY9 ADD1 ADGRB3 ADGRG3 ADNP ADO ADORA3 ADSS2
AFDN AFG2B AFMID AGO4 AGPS AGPS-DT AHCTF1 AHCYL2 AHI1 AHSA1 AIDA AIRIM AKIRIN2 AKR1E2 AKT2 AL080276.2 AL080313.1 AL109945.1 AL133467.2 AL136141.1 AL136301.1 AL355075.3 AL355810.1 AL392086.1 AL590385.1
AL672277.1 AL732314.6 ALB ALDH5A1 ALDOA ALG10 ALG6 ALKBH8 AMIGO1 AMMECR1 ANKMY1 ANKRD11 ANKRD12 ANKRD34C-AS1 ANKS6 ANKZF1 ANO7 ANP32E ANXA5 AP000769.2 AP000936.1 AP2A2 AP2M1 AP2S1 AP4M1
APAF1 APBB1 APLF ARHGAP11B-DT ARHGAP25 ARHGAP5 ARHGDIA ARHGEF2 ARHGEF39 ARID4A ARMH3 ARMH4 ARPC2 ARPP19 ARRDC3 ARV1 ASAP3 ASPH ATAD2 ATAD5 ATE1 ATF7IP2 ATG4B ATG9A ATP13A1
ATP2A3 ATP5MF ATP5MF-PTCD1 ATP7A ATXN7L3 AUP1 AURKB B4GALT2 B4GALT3 BABAM1 BABAM2 BANCR BANP BARHL1 BCAS2 BDH2 BICDL1 BIN1 BIRC5 BLM BMAL1 BOD1 BORA BRCA2 BRD3
BRD4 BRD9 BROX BSG BSN-DT BTBD1 BTBD3 BTNL9 BTRC BUB1B BUB3 BX323046.1 C10orf95-AS1 C11orf21 C11orf58 C16orf95 C18orf54 C19orf38 C19orf44 C19orf53 C19orf81 C1orf159 C1orf174 C2orf69 C8orf44
CA1 CA12 CABIN1 CACNA1A CACTIN CALB1 CALCOCO1 CALM3 CALR3 CAMKK2 CANT1 CARD8 CARD8-AS1 CARMIL2 CASP8AP2 CBFA2T3 CCAR2 CCDC124 CCDC136 CCDC137P1 CCDC144CP CCDC146 CCDC159 CCDC163 CCDC174
CCDC18 CCDC191 CCDC71 CCDC88A CCDC88B CCDC92B CCHCR1 CCNA2 CCNB2 CCNG2 CCP110 CCZ1B CCZ1P1 CDC25C CDC40 CDCA2 CDCA3 CDCA5 CDCA7 CDCA8 CDH23 CDK11A CDK12 CDK5 CDK5RAP2
CDKN3 CDYL CECR2 CELF6 CENPA CENPF CENPO CENPS CENPS-CORT CENPT CENPV CENPW CEP128 CEP290 CEP295 CEP89 CFAP161 CFAP95 CFAP95-DT CFAP99 CFL1 CFLAR-AS1 CHAMP1 CHCHD2 CHCHD2P1
CHCHD6 CHD4 CHD7 CHEK1 CHEK2 CHFR CHIC2 CHMP4B CHPT1 CHRNB1 CIAO2A CIDECP1 CKAP5 CLDND1 CLEC16A CLINT1 CLP1 CLPX CLSTN1 CLTC CMIP CNPY2 COL4A2 COMMD3 COMMD3-BMI1
COPS7B COX15 COX7B COX7C CP CPED1 CPLX2 CPLX3 CPNE2 CPXM1 CRADD CRAMP1 CRTC2 CRTC3-AS1 CSGALNACT2 CSGALNACT2-DT CSNK1E CSNK2B CSTF3 CSTF3-DT CTBP1 CTBP1-DT CTCF CTDP1 CTNNA2
CTTN CTTNBP2 CUTC CWC22 CXXC1 CYB561D2 CYB5R4 DAZAP1 DCAKD DCK DDIAS DDX23 DEDD DENND1A DEPDC1 DEPDC1B DESI1 DGCR8 DIAPH1 DIAPH1-AS1 DIAPH3 DLGAP1-AS6 DLGAP4 DLGAP5 DMXL2
DNAJB2 DNAJC17 DNAL1 DOLPP1 DOT1L DPYSL2 DTNB DUS1L DUSP14 DUSP28 DUT DUT-AS1 DVL2 DYNC1I2 E2F1 E2F2 E2F3 EDC3 EEF2K EFNA3 EHD1 EIF3F EIF4H ELOC EMC3
EME1 EML6 ENSG00000004866 ENSG00000120709 ENSG00000124224 ENSG00000125514 ENSG00000144785 ENSG00000149557 ENSG00000158169 ENSG00000163156 ENSG00000180385 ENSG00000184220 ENSG00000196741 ENSG00000198948 ENSG00000200895 ENSG00000205464 ENSG00000213204 ENSG00000213888 ENSG00000214439 ENSG00000215154 ENSG00000219532 ENSG00000223475 ENSG00000223528 ENSG00000223935 ENSG00000225670
ENSG00000226864 ENSG00000227245 ENSG00000227775 ENSG00000227910 ENSG00000228007 ENSG00000229947 ENSG00000230910 ENSG00000231304 ENSG00000231471 ENSG00000232947 ENSG00000235035 ENSG00000235945 ENSG00000236153 ENSG00000236352 ENSG00000236519 ENSG00000236617 ENSG00000237947 ENSG00000247199 ENSG00000248503 ENSG00000250129 ENSG00000253603 ENSG00000253852 ENSG00000253981 ENSG00000254091 ENSG00000254427
ENSG00000254979 ENSG00000255136 ENSG00000255439 ENSG00000255968 ENSG00000256632 ENSG00000256825 ENSG00000257065 ENSG00000257800 ENSG00000258082 ENSG00000258384 ENSG00000258620 ENSG00000258655 ENSG00000259424 ENSG00000259899 ENSG00000260874 ENSG00000261202 ENSG00000261304 ENSG00000261575 ENSG00000263020 ENSG00000266904 ENSG00000266929 ENSG00000266933 ENSG00000267001 ENSG00000267265 ENSG00000267334
ENSG00000267422 ENSG00000268784 ENSG00000269119 ENSG00000269307 ENSG00000270024 ENSG00000270299 ENSG00000272438 ENSG00000272677 ENSG00000273257 ENSG00000273734 ENSG00000276805 ENSG00000278077 ENSG00000279268 ENSG00000279565 ENSG00000279663 ENSG00000279744 ENSG00000280247 ENSG00000282024 ENSG00000283269 ENSG00000283403 ENSG00000283577 ENSG00000283619 ENY2 EOGT EPC1
EPC1-AS1 EPC2 ERP44 ERVE-5 ERVK3-1 ESPL1 EXOC6 EXOSC2 F2RL3 FAAP24 FAM110A FAM111A FAM117A FAM168B FAM178B FAM193A FAM222A FAM237A FANCB FANCD2 FANCI FARSA FASN FASTKD1 FBF1
FBLL1 FBRSL1 FBXL16 FBXL20 FBXL5 FBXO15 FBXO31 FBXO38 FBXO46 FBXO48 FBXO5 FBXW11 FCHSD2 FEM1A FGF7 FGFR1 FHL2 FN3K FNBP1 FOXA3 FOXM1 FPR1 FRMD1 FTO FUZ
FYCO1 FZD3 GAB2 GALM GAREM2 GATA1 GATB GBA1 GBA1LP GCSAML GDAP1 GEN1 GFER GFUS GINS2 GIRGL GLRA1 GLUD1 GNB1 GNB1-DT GNB4 GNG4 GP6 GPANK1 GPAT4
GPBP1L1 GPR158 GPR19 GPR6 GPT2 GRAMD4 GRHL1 GRK3 GRK3-AS1 GRK4 GRM1 GRM7 GSPT1 GTF2H2C GTF2IRD1 GTPBP2 GUCD1 GVQW3 GYPB GYPE H2AC11 H2AC13 H2AC16 H2AX H2BC11
H2BC13 H2BC16P H4C8 HASPIN HAUS8 HCG20 HCLS1 HDAC5 HDAC6 HECTD2 HEMGN HEPH HERC1 HIF1A HIKESHI HINT3 HIST1H3B HM13 HMBS HMG20A HMGB1 HMGB2 HMGB3 HMGN2 HMX3
HNRNPD HNRNPF HNRNPU HOOK3 HPN HROB HSCB HSF2BP HSPA9 HSPD1 HSPE1 HSPE1-MOB4 HTR1A HTR5A HTRA2 IFI27 IFRD1 IFRD2 IFT140 IFT80 IGF1R IKBIP IKBKB-DT IKZF2 IKZF3
IL18RAP IL1R1 IL23A IMP4 IMPACT ING3 INHA INHBE INTS1 INVS IPO13 IQGAP3 IRF2BP2 ITGAE IZUMO1 KAT14 KAT6A KAT7 KBTBD2 KBTBD6 KBTBD6-DT KBTBD7 KCNAB1 KCNB1 KCNC3
KCNH6 KCNK1 KCNK12 KCNS2 KCTD20 KCTD9 KDM7A KDM7A-DT KIAA0232 KIAA1143 KIAA1586 KIF15 KIF18B KIF20B KIF22 KLF13 KMT2B KNSTRN KPNA3 KRR1 LAMTOR2 LARP4B LARP7 LARS1 LASP1
LEMD2 LEPROTL1 LGALSL LHFPL4 LHFPL5 LIFR LIFR-AS1 LIN54 LIN9 LINC00964 LINC00996 LINC01056 LINC01287 LINC01433 LINC01558 LINC01732 LINC01898 LINC01929 LINC02068 LINC02268 LINC02610 LINC02777 LINC02983 LINC03023 LINC03099
LMNB1 LMNB1-DT LMNB2 LNCATV LOC100130612 LOC100288637 LOC100505942 LOC100506474 LOC101927687 LOC101927702 LOC101929270 LOC101929609 LOC105372738 LOC105374593 LOC105374943 LOC105375743 LOC105376944 LOC105377134 LOC105379327 LOC107984948 LOC124903670 LOC124906209 LOC127814295 LONRF1 LPIN2
LRFN4 LRP4-AS1 LRRC61 LSM10 LUC7L LUC7L2 LYN LYSMD1 MACC1 MAD1L1 MAD2L1BP MADCAM1 MAGOHB MAK16 MALAT1 MAN2A2 MANEAL MAP1LC3B MAPK8IP2 MAPT MARCHF2 MARCHF4 MARS1 MASTL MAT2A
MAU2 MAX MBTPS2 MCM2 MCM3 MCM4 MCM5 MCM6 MCM7 MDH1 MDM2 MED15 MED25 MEF2C MEF2C-AS1 MEGF11 MELK Metazoa_SRP METTL15 METTL2A METTL3 METTL4 MFAP1 MGME1 MIDEAS
MIER1 MIF4GD MIF4GD-DT MINDY2 MINDY2-DT MIR130AHG MIR3124 MIR4470 MIR4515 MIR4706 MIR4710 MIR4729 MIR4736 MIR4766 MIR5093 MIR7-3 MIR7-3HG MIS18BP1 MITF MKI67 MKKS MLLT6 MMACHC MOB4 MOSPD2
MPI MPND MRGBP MRPL27 MRPL52 MRPS25 MTF2 MTFR2 MTMR4 MUS81 MYB MYCL MYO18B MYO3B-AS1 MYO6 MYO9B MZT1 NAB2 NADK2 NAGLU NBPF12 NCAPH NCKAP1L NCOA5 NDC80
NDUFV2-AS1 NEDD4 NEIL3 NEK6 NELFA NELFCD NEMP1 NEUROD4 NF2 NFASC NFE2 NFE2L2 NFXL1 NIFKP7 NINJ2 NKAIN1 NMRK1 NMT1 NNMT NOLC1 NOP14 NOP53 NOP58 NOS3 NOSIP
NOXO1 NPEPPS NPEPPSP1 NPPB NPRL2 NPRL3 NR1H3 NR3C1 NRDE2 NRSN2-AS1 NSD1 NSD2 NSMCE1-DT NTAN1 NTHL1 NUCB1 NUCB1-AS1 NUDCD1 NUDT13 NUDT2 NUF2 NUMA1 NUP37 NUP54 NUTF2
NYAP2 OAZ1 OBSL1 ODAD3 OGDHL OPLAH OR51A6P ORC6 ORMDL3 OSBP2 OSTF1 OTUD7A P4HTM PABIR3 PACS2 PAFAH2 PAN2 PANK4 PARPBP PATZ1 PBK PCBP1-AS1 PCED1B PCED1B-AS1 PCK1
PCSK1 PCSK6 PCSK6-AS1 PDE3B PDE4C PDE6D PDIK1L PDS5A PDS5B PEAK1 PET117 PEX26 PGP PHB1 PHF12 PHF13 PHF21A PHLPP1 PI16 PIAS1 PIGL PIK3AP1 PIPOX PKD1L2 PKN1
PLAAT5 PLEKHF2 PLK1 PLSCR2 PLXNA3 PNKD PNPLA6 PODXL2 POGLUT1 POLE POLE2 PPCDC PPID PPM1A PPM1E PPP1R12C PPP1R15A PPP2R3B PPP5D1P PRCP PRKCA PRKCE PRKCSH PRKD1 PRKDC
PRMT3 PRR14 PRR5 PSMA1 PSMA3-AS1 PSMB5 PTAR1 PTBP1 PTBP3 PTCD1 PTDSS2 PTMA PTMS PTP4A3 PTPRN2 PTRHD1 PXMP2 PXN PXT1 QRICH1 QTRT1 QTRT2 RAB29 RAB30 RAB30-DT
RAB39A RAB7A RABEP1 RABGAP1L RABGAP1L-DT RACGAP1 RAD51 RAD51-AS1 RAD51B RAD54L RALBP1 RALGDS RANBP1 RANBP10 RANGAP1 RBBP4 RBKS RBL1 RBM6 RBSN RCCD1 RCN3 RDH10-AS1 REN RERE
REXO2 RFC3 RFC4 RGS5 RHNO1 RHOA RHOBTB3 RIC8B RIN3 RMDN3 RN7SKP168 RN7SKP192 RN7SKP91 RN7SL824P RNA5SP324 RNA5SP404 RNA5SP60 RNF10 RNF130 RNF167 RNF170 RNF213 RNF227 RNU1-108P RNU2-17P
RNU4-2 RNU5D-1 RNU6-169P RNU6-218P RNVU1-27 RPF1 RPGRIP1L RPH3AL RPIA RPL13A RPL17P41 RPL23A RPL7AP83 RPP40 RPS13 RPS20 RPS23 RPS27 RRM1 RRM2 RRP1B RTEL1 RTEL1-TNFRSF6B RTKN2 RUFY1
RUNX1T1 RXRA RYK S100Z SACK1A SAMD9L SAP30 SAP30-DT SARDH SASS6 SAV1 SAXO5 SBK1 SCAF1 SCAMP5 SCG2 SCG3 SCGN SCMH1 SCRIB SCRT1 SDK1 SEC14L1 SEC24C SEC61A1
SEL1L SELPLG SEPTIN7P9 SERBP1 SETMAR SEZ6 SGO1 SGPL1 SH3BP5L SH3GL1 SHCBP1 SHLD1 SHLD2 SIAH1 SIGLECL1 SIK3 SKA1 SLC12A8 SLC14A1 SLC17A6 SLC25A11 SLC35A1 SLC35F2 SLC38A1 SLC39A3
SLC44A1 SLC45A4 SLC48A1 SLC4A2 SLC6A6 SLC7A7 SLC8B1 SLK SLX4IP SMARCA4 SMARCAL1 SMC4 SMC6 SMIM30 SMPD3 SMUG1 SNAP25-AS1 SNAPC3 SNHG20 SNHG32 SNHG5 SNIP1 SNORD42B SNORD48 SNORD54
SNRPD3 SNX1 SNX12 SNX16 SNX5 SORBS1 SOX12 SOX6 SPC25 SPCS2 SPCS3 SPG11 SPINK4 SPIRE2 SPTAN1 SPTBN4 SRCIN1 SRD5A3-AS1 SRRM3 SRSF1 SSBP4 SSH1 ST18 ST20 ST3GAL2
STAP2 STARD6 STARD7 STAT1 STAT3 STAT5B STAU1 STC2 STIL STING1 STK25 STMN1 STMN3 STN1 STON2 STRADB STRIP1 STXBP5-AS1 SUGP1 SULT4A1 SUMO2 SUMO3 SVOP SYCE2 SYMPK
SYN1 SYNCRIP SYNGR1 SYT14 SYT3 SZRD1 TACC1 TAL1 TBC1D31 TBC1D4 TBC1D8B TBL1X TBX6 TCAM1P TCEA2 TCEANC2 TCF19 TCF4 TCIRG1 TCP11L1 TCP11L2 TCTA TEDC2 TFAP2A TFDP1
TFEB TGFBR3 THAP1 THAP12 THAP4 THUMPD2 THYN1 TIAL1 TIMM21 TIMM22 TK1 TK2 TKT TLCD3B TLE5 TM2D2 TM9SF4 TMBIM1 TMED1 TMED5 TMEM11 TMEM11-DT TMEM115 TMEM131 TMEM145
TMEM14B TMEM150A TMEM160 TMEM179 TMEM181 TMEM201 TMEM33 TMEM39A TMEM59 TMEM69 TMEM70 TMIGD3 TMPO-AS1 TMTC3 TNFRSF19 TNRC6B TOMM40L TOP2A TOR1A TOR2A TP53 TP53BP2 TPGS1 TPH2 TPRA1
TPRKB TPX2 TRAK2 TRAPPC3 TRIM29 TRIP13 TRIR TRMT13 TRMT2A TRPC7 TSC2 TSLIG1 TSNAXIP1 TSPAN7 TSSK3 TTBK1 TTC13 TTC33 TTC9B TTLL4 TUBGCP3 TULP2 TULP3 TXN2 TXNDC15
UBA5 UBAC1 UBE2E2 UBE2E2-DT UBE2E3 UBE2G2 UBE2L3 UBE2O UBE2Q1 UBE2Q2 UBE2T UBE2V1P4 UBE3C UBL4A UBQLN4 UBR2 UBR3 UBTF UBXN2A UBXN2B UCK1 UCKL1 UNC13A UNG UPF1
USF2 USP20 USP28 USP3 USP31 USP39 USP48 USP6NL UTP11 VAC14 VAPA VCPIP1 VDAC2 VHL VILL VIPAS39 VKORC1 VMA22 VMP1 VOPP1 VPS35 VPS35L VPS50 VRK1 VRK3
VTI1B VTN VTRNA1-3 WASF1 WBP2 WDPCP WDR13 WNK1 WRAP53 WT1-AS WWC2-AS1 WWP1 XIST XKR4-AS1 XPO6 XRCC3 XRRA1 XYLT2 YEATS2 YJU2 YME1L1 YPEL4 Y_RNA ZAR1L ZBED11
ZBED6 ZBTB11 ZBTB12 ZBTB14 ZBTB46 ZC3H11A ZCCHC7 ZFP37 ZFPL1 ZFX ZFX-AS1 ZFYVE1 ZFYVE19 ZFYVE21 ZFYVE28 ZGRF1 ZHX1 ZHX1-C8orf76 ZNF10 ZNF133 ZNF155 ZNF175 ZNF185 ZNF217 ZNF225
ZNF225-AS1 ZNF235 ZNF239 ZNF268 ZNF280C ZNF280D ZNF32 ZNF331 ZNF337 ZNF341-AS1 ZNF350 ZNF354A ZNF367 ZNF37A ZNF41 ZNF420 ZNF436 ZNF436-AS1 ZNF444 ZNF45 ZNF451 ZNF473 ZNF484 ZNF56P ZNF573
ZNF585A ZNF589 ZNF605 ZNF614 ZNF615 ZNF649 ZNF687 ZNF785 ZNF821 ZNF84 ZNF84-DT ZSCAN31 ZW10 ZWINT ZYG11A
